Congenital Hypoplasia Of Breast
Homo sapiens, Harmonizome dataset DisGeNET Gene-Disease Associations

Link: https://www.disgenet.org/browser/0/1/0/C0266013
Set type: disease
Association: gene-disease associations curated from genetic association studies
Measurement: genetic association by data aggregation from genome-wide association and other genetic association studies

Genes (38):
- KISS1R (KISS1 receptor)
- HS6ST1 (heparan sulfate 6-O-sulfotransferase 1)
- FGFR1 (fibroblast growth factor receptor 1)
- EFNB1 (ephrin B1)
- GNRHR (gonadotropin releasing hormone receptor)
- ANOS1 (anosmin 1)
- CCDC141 (coiled-coil domain containing 141)
- FGF8 (fibroblast growth factor 8)
- TWIST2 (twist family bHLH transcription factor 2)
- SPRY4 (sprouty RTK signaling antagonist 4)
- SOX10 (SRY-box transcription factor 10)
- PROK2 (prokineticin 2)
- DCC (DCC netrin 1 receptor)
- TACR3 (tachykinin receptor 3)
- FLRT3 (fibronectin leucine rich transmembrane protein 3)
- TAC3 (tachykinin precursor 3)
- IL17RD (interleukin 17 receptor D)
- SEMA3A (semaphorin 3A)
- HESX1 (HESX homeobox 1)
- NSMF (NMDA receptor synaptonuclear signaling and neuronal migration factor)
- ORC4 (origin recognition complex subunit 4)
- TBX3 (T-box transcription factor 3)
- DUSP6 (dual specificity phosphatase 6)
- IKBKG (inhibitor of nuclear factor kappa B kinase regulatory subunit gamma)
- KISS1 (KiSS-1 metastasis suppressor)
- ORC6 (origin recognition complex subunit 6)
- GH1 (growth hormone 1)
- ORC1 (origin recognition complex subunit 1)
- ANTXR1 (ANTXR cell adhesion molecule 1)
- WDR11 (WD repeat domain 11)
- FGF17 (fibroblast growth factor 17)
- ESR1 (estrogen receptor 1)
- PROKR2 (prokineticin receptor 2)
- GNRH1 (gonadotropin releasing hormone 1)
- FEZF1 (FEZ family zinc finger 1)
- CDT1 (chromatin licensing and DNA replication factor 1)
- CHD7 (chromodomain helicase DNA binding protein 7)
- TP63 (tumor protein p63)
